ferric iron binding
Rattus norvegicus, Gene Ontology annotations

Binding to a ferric iron ion, Fe(III).

Identifier: GO:0008199
Parent terms: is a iron ion binding
Aspect: molecular function
Evidence codes: IBA biological aspect of ancestor; IDA direct assay; IEA electronic annotation; ISO sequence orthology; ISS sequence or structural similarity

Genes annotated directly (9):
- Acp5 (acid phosphatase 5, tartrate resistant): enables, ISS; IBA; ISO
- Ftdc2 (ferritin domain containing 2): enables, IEA
- Fth1 (ferritin heavy chain 1): enables, IEA; IBA; ISO
- Fxn (frataxin): enables, IEA; IBA; ISO
- Miox (myo-inositol oxygenase): enables, ISS; ISO
- Ripor2 (RHO family interacting cell polarization regulator 2): enables, IEA
- Rrm2 (ribonucleotide reductase regulatory subunit M2): enables, ISO
- Tf (transferrin): enables, IDA PMID:17373738; IEA
- Th (tyrosine hydroxylase): enables, IDA PMID:16475826; IDA PMID:19489646

Genes annotated directly: enables, IEA; IBA (19):
Fthl17fl, ENSRNOG00000065765, LOC120099305, Fthl17a, LOC100362384, Ftl1, Ftmt, Ftl1l1, Fth1l1, Fthl17cl1, LOC108352322, Ftl1l7, LOC100360087, Fthl17b, Ftl1l5, 4933416E14Rikl, LOC120102993, Ftl1l2, RGD1560203
